Phenotype: Low neutrophil alkaline phosphatase
Species: Homo sapiens
Database: Human Phenotype Ontology gene annotations
Description: An abnormally reduced level of alkaline phosphatase in neutrophils, which could be due to absence of enzyme or the production of defective enzyme.
Identifier: HP:0041044
Parent terms: is a Decreased circulating alkaline phosphatase activity

Genes with this phenotype in their diseases (1):
- CEBPE (CCAAT enhancer binding protein epsilon): specific granule deficiency 1 (OMIM:245480, 1/1)
